GO term: L-alanine:glyoxylate transaminase activity
Species: Gallus gallus
Database: Gene Ontology annotations
Description: Catalysis of the reaction: L-alanine + glyoxylate = pyruvate + glycine.
Identifier: GO:0008453
Synonyms: alanine-glyoxylate aminotransferase activity; alanine-glyoxylate transaminase activity
Parent terms: is a L-alanine:oxo-acid transaminase activity
Aspect: molecular function
Evidence codes: IBA biological aspect of ancestor; IEA electronic annotation; ISS sequence or structural similarity

Genes annotated directly (3):
- AGXT2 (alanine--glyoxylate aminotransferase 2): enables, IEA; IBA
- MGAT4A (alpha-1,3-mannosyl-glycoprotein 4-beta-N-acetylglucosaminyltransferase A): enables, ISS
- AGXT (alanine-glyoxylate aminotransferase): enables, IEA; IBA
